# Ec, Skin

Organism: Homo sapiens
Source: singleCellBase
Tissue: Skin

Markers, PMID 31930613 (1):
SELE

Papers: Deciphering the functional heterogeneity of skin fibroblasts using single-cell RNA sequencing
